Set: PMC5557398-13045 2017 515 MOESM1 ESM.xlsx-S9-ZNF384 SpecDMCs-Unnamed 3 ZNF384
Species: Homo sapiens
Database: Enrichr library Rummagene transcription factors
Study: PMC5557398
Set type: gene sets mined from supplementary tables of open-access papers
Resource: https://rummagene.com/

Genes (963):
HCN4, CCNB1, EFHD1, COL22A1, ATP6V1A, NRXN3, NTNG2, COL23A1, PEX11G, GALNT5, ROR2, LRP2, RIPK4, CPLX3, EFCC1, PRPH, SAMD11, PSD, SPRR1B, KXD1, ZNF595, COL4A2, VSX2, PPEF2, ANGPT4,
OLFML2A, IFI27, DNPEP, GNPDA1, CPLX2, RAB40AL, MAML3, SNX25, SORCS2, ZNF221, GNG8, JAK3, CDK2AP2, ACADS, PLEKHH2, HOXC10, MYO6, FOXH1, PPP1R36, TBX4, GDNF, NABP2, FZD7, LARGE2, KCNN1,
KLHL29, MESP2, FNDC1, CPLX1, TBC1D16, PRDM13, MSI1, PCDH10, WDR86, SPOCK2, CPXM2, SLC5A2, ZNF718, PRICKLE1, MAGI2, ZBTB9, CISD3, CD1D, PEBP4, MYCN, C1QL4, DPY19L1, KLF15, PALMD, TSPAN18,
CHST2, ACP7, GLP2R, STAT4, ZBTB38, PRRT1, CHD5, PHETA1, CHGB, CIT, TNXA, IGFBP5, SLC44A4, KHDC1L, NDFIP1, AHCTF1, STUM, KHDC1, APOBEC3D, DEGS2, EOMES, HS3ST3B1, LRIG2, SFN, RARS1,
TENM4, NLK, SSH2, RNF152, MSH3, ZBTB46, ATP1B2, NAP1L4, FBXL20, AHNAK2, PRDM11, TMEM151B, PARD6G, CBS, CHN2, HES1, POU4F1, CNP, EDARADD, TEAD1, TNFRSF1B, TMEM131, OSBPL6, DAB2IP, RSPH9,
POLR2D, CABP1, PBX1, SPRY2, UST, FITM1, ADRB3, SLC25A23, RBFOX3, SULT1C4, XKR5, BHLHE23, SDR39U1, PTPN14, MTERF1, LGR4, SOCS1, IL17D, SLC2A14, SCGB3A1, SLC22A23, MFAP4, GLB1L3, FEV, SLC25A4,
CFAP77, TM4SF4, MAFB, FAM20C, ZNF716, CAMTA1, PEX14, TENT5C, CYP1A1, MSANTD3-TMEFF1, EPS8L1, RGS16, TENT5B, GGT1, NR4A2, TEX30, OTX1, KIF7, DES, TTBK1, MTCL3, GNA14, KCNK9, KIRREL1, HCRTR2,
SPTSSB, TMEM74B, ODAD2, KLHL36, MEI1, MTCL2, SLIT1, LOXL3, ADRA1B, NOTCH4, SLFN13, SCN4A, SLC9A3, PCOLCE2, KCNA1, MT2A, PDLIM1, SEC11C, GP5, KBTBD7, CYB5R1, ASB18, LZTS2, IL12RB2, LPIN1,
ALX4, ADAMTS9, C1QB, BAG3, PPM1L, FOXJ1, THBS4, SPIDR, SALL3, LIN7B, TEX2, ALDH7A1, HSPA12B, SRD5A2, TMEM151A, CCDC61, LYPD6B, SPATA31E1, PCGF3, FGF9, SFRP5, RBPMS2, GSTO1, IRF2BP1, BEST2,
ABLIM3, CLEC4G, THY1, CDH15, NRG1, CELSR1, CLIP3, XYLT1, DOCK10, CDC42EP1, ADGRB1, HOXB2, PARD3, GABRD, CUX2, OR2A7, MYCBPAP, APOBEC3G, JAG1, SCAMP4, CTNND2, GMDS, MS4A6E, CNTNAP2, PRKCG,
SH2B2, GBX1, ATG9B, ECSCR, TF, MRM1, GPR20, SPINT3, R3HDML, TMEM232, BMP8A, STARD13, SASH1, CPNE4, NOTUM, SULT1C3, COL9A3, GGT7, HID1, NOS3, SPACA6, AMOTL1, DTX1, INSM2, SLBP,
RAB40A, HES2, GLI2, HDAC4, SCN9A, KCNA2, MMP15, MACROD1, RAB3B, NAV2, PLEKHH3, SLC6A3, CCDC74B, GGTLC2, COX16, ZDBF2, UNC13A, SOWAHA, GPR88, CEP164, EFNA5, EXT1, KRT27, CDKAL1, CCDC146,
UBE3A, MAST1, SETBP1, GRK5, CEP295, ZNF708, ZNF117, C2CD4C, TSPAN5, SRP72, GADD45A, PADI3, ATP6V1B1, ANKS1A, BCAN, ULBP2, IRF6, ZNF648, PDZRN3, POU2F3, MPPED1, KRT33A, ERCC6, ASB1, LMO7,
GNG12, NFIA, SPX, CCDC85C, COLEC10, SBK2, TMEM86A, PRKCA, JSRP1, DSG2, POC5, TLR5, MRC2, RNF150, NKX3-1, ST6GALNAC3, EBF4, FAM135B, JAML, RYR3, PLEKHF1, SLC17A2, DCHS2, LATS2, GSG1L,
LRRC1, MAPK8IP2, SSC4D, COPS7B, COX19, KSR2, YPEL4, FAM163A, FIGN, ZNF726, DPYSL3, CEP112, FKBP4, AUNIP, ATAD3A, POU2F2, ZNF732, TUBB2B, ATP8B3, TMEM63B, NOTCH3, ZZEF1, SLC25A46, DDAH1, SCAMP5,
TMEM120B, GALNT12, ARHGAP29, CCKAR, KCNK15, ARHGEF10L, PRG2, ADGRA3, GGT2P, MED12L, CYP8B1, KCNJ2, B4GALNT3, MPP2, MEX3B, TMEM184A, GDF10, MYBPC2, SPATS2, CHRNA7, EPHB3, WNT1, TRIP6, RASL10B, XKR6,
FRMPD1, LGI3, CSMD2, STK3, LINGO1, ROBO4, RAI1, FAM13A, PRDM14, ATP1A3, BLVRA, BRSK1, USP40, SACK1H, IFI27L1, EPHA4, FAM167A, CHRNG, TGIF2, MMD, CHRFAM7A, NBEA, GSTO2, ADAMTS8, ANKH,
GRIN2C, ETV2, KIAA1755, SYNGAP1, BICDL1, ADAMTS15, WNT10A, SAC3D1, KIF5A, NTF3, SCD, DDB2, RASD2, MINDY4, KCNF1, IGSF21, MACF1, DRC11, PPP1R1A, TTC9B, RPH3AL, INPP5J, GAS2L3, SYCE3, NUCB1,
TNS2, OR2A2, LMX1B, MTHFS, CYP26B1, SLC47A2, SPNS2, ARHGAP10, BIK, B4GALNT4, LDAH, RAB31, KBTBD11, CCKBR, TMEFF1, DAB2, CHST1, FOXK1, ATCAY, ATAD3B, APOC1, CLPTM1L, ZNF469, TUBD1, PDE4DIP,
UNC5A, RNF157, TSPEAR, TDRD9, TMEM190, MT1X, ARHGEF3, IRS1, GGTLC3, IFI27L2, CDHR1, FGFBP1, CACNA2D4, FAM241B, FCER2, SIX1, ZDHHC1, PRKCE, TNXB, CDH13, CLDN1, MAP6D1, BTNL2, CDK5RAP3, KCNH4,
KLHL32, PLEKHA7, NXPH1, CD5L, ARC, SLC32A1, SUCLG2, DLGAP2, RGS10, PLCD3, SP9, PRKCQ, CORO1C, ZFR2, CCDC184, GRHL3, RAPGEF5, SFXN1, USP10, BPIFC, CCDC183, APC, CDIN1, COL1A2, ESRP2,
XXYLT1, TPPP, APOBEC3F, CACHD1, AGMAT, NKX2-3, SPOCD1, SLC2A7, CAMK1G, HPCAL4, A4GALT, BICDL2, TVP23A, IGF2R, MYG1, SDC3, MS4A10, CACNG7, LEFTY1, OR2A4, CCDC33, ELFN1, CD70, POU3F2, SLC38A8,
SLC33A2, TUBG2, RTBDN, APOBEC3H, NCAN, NHSL3, NKX1-2, OR10A5, ARHGAP42, SRCIN1, SHANK2, KHDRBS3, CYP4F22, TMEM52, TRMT61A, SNX10, SGK1, VAT1L, LRRC71, DNER, RGMB, MZT2B, BOK, JUN, KCNG1,
PRKAR2B, SPON1, LBP, GRIN3B, GNAT2, NDUFA9, SLFN12, GATAD2A, HOXD9, SLC35F6, GNPTAB, NEUROG3, ZNF235, FAM222A, ULBP3, USP41P, MAPKAPK3, KCTD12, CATSPER1, PFKP, RBP4, HPF1, RPRML, CDK14, MUL1,
CRIP3, MAFA, GASK1A, RCAN3, SERPINA5, USP44, ECHDC2, ARHGAP31, SPEG, GARRE1, F12, NACC2, AIG1, ST8SIA2, TEKT1, PDE7B, S100A11, FBXL18, YBX2, SGTA, NEGR1, PYROXD1, GPC6, HOXB9, MAP2,
OTOP3, DGAT1, SLC35F3, KCNK3, AHRR, CA14, CAP2, GRIK3, TMED3, CRTAC1, HOXD10, TBC1D1, TSPAN1, HAPLN3, IGFBP4, KCNA3, PPP2R2C, MYH13, GFER, USP18, TSPAN12, CRIP1, CHPF, GALR3, CYP27B1,
SRGAP1, GAS2L2, ATRNL1, CCDC47, TRPS1, MTSS2, SALL4, GRM8, KCNK4, GOLPH3L, FARS2, SLFN12L, CYP2S1, TMEM132B, ISL2, GLS, MMP23B, RFTN1, NXPH4, FRMD5, NKAIN2, ONECUT2, NTSR1, ESPN, VPS37D,
EMILIN3, HOXB3, RHOU, BLTP3A, DIP2C, SCN8A, SEPHS2, WNT8B, TRIM15, PLOD1, CNIH3, SPATA2L, CHDH, SLMAP, ALDH1A3, RAB40B, ACSL1, FAM169A, STX1B, TRIM65, DOCK1, TRPM1, ZNF76, CAPS2, ZNF582,
TMEM200B, VGF, SLC40A1, DAGLA, SOST, SPR, FOXA1, GOLGA7B, TMEM145, MYRIP, SYPL2, HIC1, ARID3C, FGF17, LPCAT1, OPCML, SYT7, FBXL16, LAMP3, NGFR, COL19A1, HSPB6, METTL27, ARID2, MTMR7,
SFRP2, TUB, PGPEP1, OCA2, CCL28, NAGK, TRIM31, PCYOX1L, BNIP3, RORB, MYO1D, TPCN2, SYTL1, CRYGN, PEAR1, DLX5, PLEKHA1, PCGF1, ADARB2, LRRC74A, GLIS3, CAMK4, EXOSC2, AQP11, BOLA1,
MYH10, FMO4, RAB11FIP3, COX6B2, TTLL12, CCDC102A, LIN28A, ECI1, KRT9, TTC39A, KCNH3, OXR1, RAB36, LRFN3, LGALS3, USP2, KCNQ3, PHLPP1, KIAA0319L, PPP1R26, DISP3, PNMA8B, TOP1MT, CELSR3, DAND5,
PRSS23, RIMS4, PRKAG2, FAM89A, NUP210, PSMA7, LEMD1, BEND7, SLC30A9, JPH1, NUDT12, NECTIN3, MORC1, MREG, NTN4, TMEM132E, ADGRA1, GAREM1, KLRG2, ASAH2, SLC2A3, KRT8, ATAD3C, GAL, DAPK3,
ICE1, NEK5, DPF3, VSTM2L, GMPR, MZT2A, SHH, PRMT8, RORA, BSPRY, GPC1, NXN, MNX1, EEF1AKMT2, SHISA7, SRA1, CRHR2, GLIS1, ACTR8, ZNF728, ATP8A2, OLIG3, MRM3, RERG, ENPP6,
SNED1, TMEM54, LMTK3, CYP26C1, S100A10, HTR6, IKZF1, LRIG1, SYT6, PDGFRL, RASSF2, KCNK12, GGT3P, GAREM2, ALOX12B, PRMT9, HOXA2, MTPAP, CLSTN2, PPP1R13B, HFE, SACK1F, PRR15, NCS1, SHISA3,
PTH1R, PPP4R3A, SLC38A7, JAKMIP3, PALM3, POMGNT2, KRT25, HS3ST4, TUBGCP3, ZNF284, MYRF, ADM2, SLC6A4, PIP4K2A, TRHR, GAS1, GEMIN5, CTXN1, OLFM2, DCTN6, SLC5A5, RND3, HCN2, FBXO16, FGF2,
VGLL4, ZNF609, SLC47A1, SOX14, EBF2, PHGDH, CYP4V2, KIF12, AXIN2, ZNF490, STK33, CEMIP, INHBB, YES1, KL, CCDC74A, MEDAG, RGS6, FRMD3, FAM131C, SGPP1, MMP24, SLFN11, SLC39A2, ATG14,
GINS4, SLFN5, PKN1, DGCR2, SUMO3, RAB27B, SLC38A6, FAXDC2, ZDHHC22, MRTFA, ADAM19, TMPRSS6, PDZD2, SLC36A1, PCYT2, WHRN, OR10A2, MDFI, CACNG2, EGFR, GET4, DNAH6, NICN1, NMRK2, SLC6A19,
CCND2, USP53, ULBP1, MKX, NPHS2, MYOZ1, GGTLC1, MS4A6A, CAV1, AFG1L, WNT6, TLCD4, APOBEC3B, NKX6-3, ZNF90, PLD2, ITGB7, CXXC4, ANKRD31, PERM1, ZNF236, NRTN, DENND2B, TAF2, MYADM,
PTGDR, BMP8B, CIART, FUCA1, TRPM6, PIGZ, CDK7, MAP3K9, PAQR5, UNC5B, MTLN, TRPM3, CHSY3
